GO term: photoreceptor connecting cilium
Species: Bos taurus
Database: Gene Ontology annotations
Description: The portion of the photoreceptor cell cilium linking the photoreceptor inner and outer segments. It's considered to be equivalent to the ciliary transition zone.
Identifier: GO:0032391
Parent terms: is a ciliary transition zone; part of photoreceptor cell cilium
Child terms with annotated genes: photoreceptor distal connecting cilium (3)
Aspect: cellular component
Evidence codes: IBA biological aspect of ancestor; IEA electronic annotation; ISS sequence or structural similarity

Genes annotated directly (10):
- ARL3 (ADP ribosylation factor like GTPase 3): located in, ISS
- CEP290 (centrosomal protein 290): located in, ISS
- FAM161A (FAM161 centrosomal protein A): is active in, IBA | located in, IEA
- IFT20 (intraflagellar transport 20): located in, ISS; IEA
- IFT57 (intraflagellar transport 57): located in, ISS
- RP1 (RP1 axonemal microtubule associated): is active in, IBA | located in, IEA
- RP1L1 (RP1 like 1): is active in, IBA
- RPGRIP1 (RPGR interacting protein 1): located in, IEA; ISS | is active in, IBA
- TBCC (tubulin folding cofactor C): located in, ISS; IEA
- TSGA10IP (testis specific 10 interacting protein): is active in, IBA

Genes annotated directly: located in, IEA (18):
- BBS4 (Bardet-Biedl syndrome 4)
- USH1G (USH1 protein network component sans)
- CETN3 (centrin 3)
- TOPORS (TOP1 binding arginine/serine rich protein, E3 ubiquitin ligase)
- NPHP4 (nephrocystin 4)
- RPGR (retinitis pigmentosa GTPase regulator)
- IFT52 (intraflagellar transport 52)
- LOC518612 (protocadherin beta-8)
- E1BDL0
- USH2A (usherin)
- IFT140 (intraflagellar transport 140)
- KIFAP3 (kinesin associated protein 3)
- MYO7A (myosin VIIA)
- IQCB1 (IQ motif containing B1)
- GNAT1 (G protein subunit alpha transducin 1)
- LCA5 (lebercilin LCA5)
- CFAP410 (cilia and flagella associated protein 410)
- CETN2 (centrin 2)
